electron transport coupled proton transport
Dictyostelium discoideum, Gene Ontology annotations

The transport of protons against an electrochemical gradient, using energy from electron transport.

Identifier: GO:0015990
Parent terms: is a energy coupled proton transmembrane transport, against electrochemical gradient
Aspect: biological process
Evidence codes: IBA biological aspect of ancestor

Genes annotated directly (3):
- nad4: involved in, IBA
- nad5: involved in, IBA
- ndufs7 (NADH dehydrogenase Fe-S protein 7): involved in, IBA
